Curated Gene Ontology annotations of one organism
Evidence codes: IDA direct assay

defense response to Gram-negative bacterium (biological process, GO:0050829)
- P84797 (Agrocybin): involved in, IDA PMID:15629530

defense response to fungus (biological process, GO:0050832)
- P84797: involved in, IDA PMID:15629530

positive regulation of mitotic nuclear division (biological process, GO:0045840)
- P84797: involved in, IDA PMID:15629530

Organism: Cyclocybe cylindracea
